Organism: Homo sapiens
Source: ChEA3 tissue library, brain
Content: genes co-expressed with the factor in samples of this tissue

Co-expressed genes (300):
FOXG1, LHX2, SYNE2, ZNF280D, PHIP, ARMC8, DMRT3, BCL11A, CREB5, HEY1, TFAP2C, SOX9, RPA3, MPPED2, H3-3B, CABP4, DMRTA2, NFIA, TOB1, FZD8, TCF4, NDST4, CENPF, MIR9-1HG, TRAV12-2,
FEZF2, ARRDC3, SFRP1, GPC4, PTBP2, NFIB, EMX2, STX8P1, BNIP3L, ENTPD1, AGO4, MID1, RP11-673C5.1, LRRC37A14P, ASPM, RP4-687K1.2, ALPK1, KAT6B, EMX1, FOS, FAT4, RP11-342L8.2, VEPH1, ZBTB10, SLC22A25,
ZNF154, KLHL24, AF131215.1, KMT2C, NEUROG2, PPP6R3, RDH16, CKB, RP1-76C18.1, AL023806.1, NXNL2, PDK1, OCLN, PRDM14, NEUROD6, GARIN2, RASGRP1, THUMPD1, RBM17P3, GLI3, LLNLF-191C12.1, ACSM2A, RP11-646I6.3, DPYSL2, DACH1,
RP11-3K24.1, CKS2, RBP2, OR13C1P, ZNF433, ARID2, ZNF626, NKAIN3, EIF4EP1, EFCAB6, STON2, RP11-453N18.1, B3GAT2, DUSP10, LRRC3B, INSR, KLHL14, RP11-302K17.3, STPG3, SLC5A1, FRG1HP, CLN5, ZNF292, TMCO5B, MASP1,
DOCK11, AKR1B15, XYLT1, CFAP69, PTGR3, MTND4P16, HSP90AA1, FCF1P6, CEP192, REXO1L1P, SMG1P4, EPHA7, ACTG1P9, CLK1, ZNF470, CTCFL, OSER1, RP11-219H23.2, ZFPM2, UGT2A1, SNRNP200, DPY30, EZR, LIX1, ZNF536,
AGO1, HDAC9, BCL11B, MPDZ, AC006960.5, EFCAB3, SETBP1, GABPB2, LBR, AMBN, WTAP, RANBP17, GALR1, ARX, CTD-2554C21.2, PARP15, ZDHHC13, CCND2, CNOT9, INSL6, RP4-592A1.4, LSM3P5, FAM231D, NSUN6, ASTN2,
FAM171B, KIF23, GNL3L, AKAP13, SSBP2, HMGA2, CCDC14, RAMAC, MAP1B, CDK5RAP3, CFTR, SRSF3, ZNF98, SIGLEC10, UHRF2, GLYATL1, DELEC1, SRSF10, SCART1, SHISAL2A, OR4E2, ZC3H11D, LDHAL6CP, IYD, GTSF1,
LINC02898, AMD1P4, ZIM2, TIGD1, GU182353.1, HMGCS1, NEIL3, RP11-749H20.3, CDON, STMN1, ABRA, NBPF10, ZNF532, TRIM59, AGO3, RPL12P20, MMS22L, RP11-115A15.4, CRIP1P4, TLK1, KLHL28, HAAO, KCNQ3, PHLPP1, TOP2A,
MTCO1P7, CTTNBP2, NUSAP1, AP002962.1, ANKRD36C, SLFN12L, NRF1, LRRC10, CHD9, SOX6, INHBB, TBR1, SIN3A, CSPG4P12, ZNF615, AL365202.1, CTD-2301A4.3, ADH4, RAB11FIP2, NEURL3, RP11-572P18.1, ARHGAP19-SLIT1, ARHGAP15, MYORG, RP11-386I23.1,
XAF1, WFDC11, AC021876.4, LRRC49, FANCB, KCNE4, HP1BP3, XRRA1, CA5B, PRORP, PUM2, ZNF662, RP11-1070B7.3, PTP4A2P2, HECA, POGZ, SULT1E1, NPAS3, RP11-480I12.9, SUPT16H, CNTRL, ZNF969P, RP11-153M7.3, PGAM1P13, RP11-268I9.1,
KANSL1, EYS, AC109486.1, SPMAP2, CCNT1, CASP14, PPIP5K2, LRP8, VNN3P, RP11-702L6.1, ALG10B, GRM6, ANKRD10, RP11-16E23.4, MCTP2, SULT1C4, SREK1, EEF1A1P6, ANKRD36, HBP1, CNGB1, TMEM236, ZNF638, RP13-395E19.4, THRAP3,
ZNF410, TTI1, PINLYP, DMTF1, TECRL, ZNF471, FRMD4B, TRAPPC3L, ZNF519, PNISR, CASP2, PRRG4, LYPD2, ADAMTS9, EPHA4, TMEM78, ATP10B, GSTM2, G6PC1, KRT76, PDCD4, NUP160, IRF2BP2, ORC4, GIN1

Transcription factor: NR2E1 (nuclear receptor subfamily 2 group E member 1)
